NO-10
Homo sapiens, Harmonizome dataset COSMIC Cell Line Gene Mutation Profiles

Set type: cell line
Association: gene-cell line associations by mutation of gene in cell line
Measurement: gene mutation by data aggregation

Genes (558):
ABCA2, ABCC10, ABCG5, ABHD3, ACBD4, ADAM12, ADAM32, ADAMTS16, ADAMTS20, ADCY7, ADGRE1, ADGRG7, AFTPH, AGBL5, AGL, AHI1, AKAP11, AKAP6, AKNA, ALAS1, ALG1, ANGPT4, ANKRD13C, ANKRD16, ANKRD23,
ANKRD30A, ANKRD35, ANO7, ANO9, APLP1, APOL3, ARHGAP31, ARHGEF35, ARL10, ASF1B, ASTN2, ATAD3B, ATG4B, ATP13A2, ATP13A3, ATP1A4, ATP8A2, ATR, ATRIP, AVPR1B, B4GALNT4, BATF3, BAZ1B, BCL2L12, BCL9,
BCLAF1, BMS1, BPTF, BRD7, BRPF3, BRSK2, BSPRY, BTBD16, BTN2A2, BTNL8, C6, CA10, CACNA1B, CAMK2D, CAMSAP1, CAND1, CAP1, CAPN11, CARD14, CASTOR3P, CBLB, CCDC138, CCDC146, CCDC148, CCDC149,
CCDC183, CCDC22, CCDC9, CCDC92, CD3E, CD69, CDC40, CDC42BPA, CDH23, CELF5, CELSR2, CEMIP2, CFAP44, CGN, CHD1, CHD4, CHD5, CHD7, CILP, CIP2A, CLCA4, CLDND1, CLEC16A, CLEC17A, CLEC18A,
CLEC18B, CLEC3A, CLIP3, CNOT1, CNR2, CNTLN, CNTN3, CNTNAP3B, COG4, COL27A1, COL6A2, COPB1, CORO7, CPAMD8, CRABP2, CRTC2, CSMD3, CST7, CYP1A2, CYP2R1, CYP4A11, CYSLTR2, DBF4B, DCC, DCX,
DENND2B, DGKD, DHDDS, DHX35, DIAPH1, DIS3L2, DISC1, DLG3, DNAH8, DNAH9, DOCK1, DOCK3, DOCK7, DOK6, DPP6, DRC9, DSP, DST, DVL2, DYTN, DZIP3, EFL1, EFNA5, EGFR, EIF3G,
ELAVL2, ELMO2, ELMO3, EML2, ENG, EP300, EPB41L3, EPHA3, EPSTI1, ESD, EVPL, EXOG, FAABTP, FAAH, FAM120B, FANCB, FAR2, FASN, FAT2, FAT3, FBXO42, FCGR2A, FFAR3, FGD5, FGL1,
FITM2, FLG, FLRT3, FNBP4, FRG2C, FRMPD2, FRY, FTSJ1, G6PC1, GABRA6, GALR1, GATA6, GCC2, GLI2, GOLGA8IP, GOLM2, GORASP1, GPAT2, GPD2, GPHN, GPR137B, GPRIN1, GRHPR, GSTM2, GUCY2C,
GZMB, H2BC4, HAS1, HAS2, HDGFL1, HERC2, HESX1, HGSNAT, HHLA1, HLA-C, HLA-DRA, HLTF, HMCN1, HNRNPCL1, HOXD10, HPR, HRC, HRNR, HS1BP3, HYDIN, ICAM3, IFNE, IGHV1OR21-1, IKBKE, IL12RB1,
INPP5D, INTS3, ITGA4, ITPKC, JAG2, JMJD1C, JPH1, JPH2, KCNJ5, KDM3B, KDM4A, KDM5A, KDM5D, KIAA1210, KIF25, KIF27, KIF3A, KIRREL2, KLK12, KLK2, KMT2A, KMT2C, KRABD3, KRT7, KRTAP10-9,
KRTAP5-10, L2HGDH, LAIR1, LARP1, LCE2C, LEF1, LGALS9, LGSN, LILRA1, LILRA2, LILRB2, LINGO2, LMTK3, LOXHD1, LPCAT2, LPIN2, LPXN, LRP1B, LRRC40, LRRC8D, LSS, LTBP1, MADD, MAGI3, MALT1,
MAN2C1, MAP3K21, MARCHF11, MARS1, MBD6, MCCC2, MCTP2, MDN1, MED1, MEGF8, MEN1, MGA, MGAM, MGAT4C, MIA2, MICALL2, MKRN3, MRC2, MROH2B, MRPS30, MSANTD3, MSRA, MTFR1L, MTNR1B, MUC13,
MUC17, MUC4, MUC5AC, MUC5B, MUL1, MYBBP1A, MYEOV, MYH14, MYH15, MYH2, MYH6, MYO15A, MYO18B, MYO1E, MYSM1, NBPF20, NCF2, NFE2L2, NISCH, NLRP13, NME9, NPAS2, NPFFR1, NTN3, NUP153,
NUP62, NUP93, NUTM2G, OC90, OFCC1, OR10W1, OR1J2, OR4C12, OR4K2, OR51H1, OR5AR1, OR5P3, ORAI1, OSBP2, OSMR, OTOF, OTOL1, OXR1, PABPC1, PABPC4, PADI1, PADI4, PAEP, PAFAH2, PALM3,
PARP15, PCDHA4, PCDHA8, PCDHB10, PCDHB11, PCDHGA7, PCDHGB6, PCLO, PCSK5, PDE4B, PDGFA, PDGFD, PEDS1, PEDS1-UBE2V1, PHACTR4, PHKA2, PIEZO2, PIGN, PKD1L3, PLCE1, PLEKHB1, PLK3, PLXNA2, PLXNA4, PNPLA2,
POLB, POLI, POLR2A, POM121C, POTEH, PPFIBP2, PPIL2, PPL, PPME1, PPP1R13B, PPP2R2B, PPWD1, PRB2, PRDM16, PRKACA, PRKCB, PRLR, PROCA1, PROK1, PROS1, PRTG, PSG9, PTCHD1, PTPN12, PTPN23,
PTPRD, PTPRK, RAF1, RALGAPA1, RALGAPB, RAPGEF5, RASGRF2, RASSF7, RAVER2, RB1, RELN, REST, RET, RETSAT, RFPL4A, RGL3, RIPOR3, RLN1, RNF168, RNF19B, RP1L1, RPN2, RPRD2, RPS6KC1, RPTN,
RSF1, RTL9, RTN4IP1, RUNDC1, RWDD3, S1PR3, SAAL1, SALL2, SAMD9, SCN11A, SCN5A, SCRIB, SCYL1, SDK1, SDK2, SEL1L, SEMA6C, SETD1A, SFTPA2, SFXN4, SHOX2, SI, SIGLEC10, SIGLEC12, SIGLEC8,
SIK2, SIPA1L1, SLC22A1, SLC4A9, SLC6A19, SMARCAD1, SNAP25, SNTB1, SNX29P1, SNX29P2, SORCS3, SOX1, SPAM1, SPEN, SPINK14, SPO11, SRMS, SRRM1, SRRM4, STARD8, STK10, STK25, STXBP1, STXBP2, SVOPL,
SYNE3, TAF6, TANC2, TBXT, TCERG1, TICAM1, TIMMDC1, TIMP4, TJP1, TMC3, TMEFF2, TMEM33, TMEM59L, TNC, TNIK, TNK2, TNNI2, TNRC18, TNRC6A, TNXB, TP53, TPRKB, TPTE, TRIM61, TRIM68,
TRIOBP, TRPC7, TTC24, TTF1, TTLL3, TUBB8, UBXN7, UEVLD, UHMK1, UNC13A, UNC45B, UNC5B, URB1, USH2A, USP24, USP4, USP43, VCAN, VCPIP1, VILL, VPS13C, VPS35, VSTM5, WDFY3, WDR72,
WDR75, WDTC1, WNT2, WSCD2, XIRP2, XKR4, YBX1, YEATS2, YJU2B, YRDC, ZBTB16, ZEB1, ZFR, ZMIZ2, ZNF275, ZNF280C, ZNF300, ZNF304, ZNF322, ZNF404, ZNF417, ZNF436, ZNF442, ZNF451, ZNF497,
ZNF611, ZNF669, ZNF682, ZNF738, ZNF812P, ZSCAN18, ZSWIM1, ZYG11A
